Disease: Autoimmune polyendocrinopathy syndrome, type 1
Species: Homo sapiens
Database: DisGeNET, all sources
UMLS: C3494489
Class: Disease or Syndrome

Score 0.3 or more (1):
- AIRE (autoimmune regulator)

Score below 0.1, mostly text-mined (17):
- NUDT11 (nudix hydrolase 11)
- IL17A (interleukin 17A)
- FOXP3 (forkhead box P3)
- CASR (calcium sensing receptor)
- CSF2 (colony stimulating factor 2)
- HDC (histidine decarboxylase)
- IFNA1 (interferon alpha 1)
- IFNA13 (interferon alpha 13)
- ECE2 (endothelin converting enzyme 2)
- IL22 (interleukin 22)
- IL23A (interleukin 23 subunit alpha)
- TMPRSS3 (transmembrane serine protease 3)
- TSGA10 (testis specific 10)
- IL17F (interleukin 17F)
- NUDT10 (nudix hydrolase 10)
- LINC01672 (long independently transcribed non-coding RNA 1672)
- EEF1AKMT4-ECE2 (EEF1AKMT4-ECE2 readthrough)
